Organism: Rattus norvegicus
Source: Reactome, Enrichment Map gene sets
Note: members projected from human orthologs

Genes (13):
Btc, Diaph1, Egf, Egfr, Erbb2, Erbb3, Erbb4, Ereg, Hbegf, Memo1, Nrg2, Nrg3, Rhoa

Pathway: ERBB2 Regulates Cell Motility
Identifier: 10186613
